microRNA set: vitamin transmembrane transport (GO:0035461)
Species: Rattus norvegicus
Database: miEAA, GO Annotations indirect mature

microRNAs (3):
- rno-miR-125a-3p
- rno-miR-125a-5p
- rno-miR-455-5p
